Organism: Homo sapiens
Source: Rat Genome Database disease ontology annotations
Evidence codes: IAGP association of genotype and phenotype; ISS sequence or structural similarity

Genes annotated directly (1):
- WLS (Wnt ligand secretion mediator): IAGP from OMIM; ISS from MouseDO

Disease: Zaki syndrome
A syndrome characterized by developmental delay, progressive microcephaly, short stature, and dysmorphic features including sparse scalp hair, cupped ears, wide nose and mouth, short philtrum, and high-arched palate that has material basis in homozygous or compound heterozygous mutation in the WLS gene on chromosome 1p31.3. Additional variable features may include ocular, skeletal, cardiac, and renal anomalies.
Identifier: DOID:0070473
Synonyms: MICROCEPHALY, PROGRESSIVE, WITH DEVELOPMENTAL DELAY, CUPPED EARS, AND DYSMORPHIC FEATURES; WLS-RELATED CONDITION; WLS SYNDROME; ZKS
Parent terms: is a autosomal recessive disease; is a microcephaly; is a syndrome; is a Congenital Abnormalities; is a Dwarfism; is a Developmental Disabilities
